# angiokeratoma

Organism: Xenopus tropicalis
Source: Alliance of Genome Resources disease annotations
Evidence codes: IEA electronic annotation

A vascular, horny neoplasm of the skin characterized by TELANGIECTASIS and secondary epithelial changes including acanthosis and hyperkeratosis.

Associated genes (1):
- naga (N-acetylgalactosaminidase, alpha-): implicated via orthology, IEA based on NAGA (Hsa)

Identifier: DOID:479
Synonyms: angiokeratoma of skin; Angiokeratomas; cutaneous angiokeratoma; skin angiokeratoma
Parent terms: is a skin hemangioma; is a Vascular Tissue Neoplasms
